# PMC7221502-bgz154 Suppl Supplementary Data 2.Xls-Down T Vs N-Unnamed 13

Organism: Homo sapiens
Source: Enrichr library Rummagene signatures
Set type: gene sets mined from supplementary tables of open-access papers
Resource: https://rummagene.com/

Labelled down (158):
BCL7A, ZNF236, TFG, ALMS1, SLC4A7, TRIP12, BCAT2, PTK2, ADARB1, CAPRIN1, GLUL, JADE3, MAGEA2B, NDUFS3, AP4S1, CMSS1, UBA52, CDK17, FANCA, USP36, ZNF292, GPR75-ASB3, R3HDM1, RPS14, HELQ,
CES2, FBXL18, ATP2A2, CDIN1, PPT1, MAGEA9, KRABD5, PLCL2, ZC3HC1, ZC3H13, MAGEA12, SETDB2, SS18, MAGEA8, UBQLN1, MAGEA2, MED1, KIF18B, EDA2R, FAM107B, MAGEA6, ARHGEF10, PDPN, SENP5, TRIM2,
PUM3, CNN3, NMRAL1, CLSPN, NHSL1, ZCCHC7, N4BP1, NRIP1, LTBP4, PRKCB, MAGEA9B, CACNA1C, UBC, RIF1, NSMCE2, CCNYL3, NPAS2, MAP4K1, DENND5A, SULT1A1, ANO5, GRHPR, MYL9, DAZAP1, ABCC1,
DLG1, ZBTB25, HABP4, POLA2, TSG101, GPHN, PARN, RFX8, CDC42BPB, RNF121, MAGEA11, MAGEA10, POLB, ESYT2, TP63, KPNB1, NRXN3, ATOX1, APBB1IP, TNC, NDC80, CDC40, DYNC2I1, ABR, SULT1A2,
SSBP3, CLK3, CCNYL2, ITGB7, TUBGCP5, EML1, ATP13A1, MAGEA4, ASB3, SENP2, PTPRU, HACE1, RIMS2, SERAC1, RPLP1, TMEM245, LRIG1, BAZ1B, SATB2, NSUN2, SCARA3, SULT1A4, CCNYL1, MRPS35, XXYLT1,
DOP1B, PPP1R12A, MAGEA1, RXRA, SMARCC1, DNPH1, RTN1, NFU1, CCT5, TRIM28, SMAD2, BNIP3L, RALGPS1, POLG2, NAA15, FBXL5, MGLL, NOX4, TERF2, SETD2, TET3, MRPS24, RPL39, GNB1, ZZEF1,
RTEL1, MAGEA3, RPL27A, BRCA2, WSB1, SULT1A3, ANKRD11, EFTUD2

Study: PMC7221502
